Fibroblasts
Mus musculus, miEAA, miRWalk Organs mature

microRNAs (20):
mmu-miR-28a-3p, mmu-miR-196a-5p, mmu-miR-130a-3p, mmu-miR-143-3p, mmu-miR-206-3p, mmu-miR-200b-3p, mmu-miR-200c-3p, mmu-miR-200a-3p, mmu-miR-505-5p, mmu-miR-28a-5p, mmu-miR-505-3p, mmu-miR-429-3p, mmu-miR-135b-5p, mmu-miR-145a-5p, mmu-miR-155-5p, mmu-miR-25-3p, mmu-miR-101b-3p, mmu-miR-133a-3p, mmu-miR-21a-5p, mmu-miR-223-3p
